Organism: Saccharomyces cerevisiae S288C
Source: Alliance of Genome Resources disease annotations
Evidence codes: IEA electronic annotation

Associated genes (1):
- AQY1 (Aqy1p): implicated via orthology, IEA based on AQP5 (Hsa)

Disease: Bothnian type palmoplantar keratoderma
A nonepidermolytic palmoplantar keratoderma characterized by a diffuse nonepidermolytic form of palmoplantar keratoderma where the affected areas take on a white, spongy appearance upon exposure to water that has material basis in heterozygous mutation in the AQP5 gene on chromosome 12q13.12.
Identifier: DOID:0111707
Synonyms: Diffuse Palmoplantar Keratoderma, Bothnian Type; PPKB
Parent terms: is a nonepidermolytic palmoplantar keratoderma; is a autosomal dominant disease; is a Diffuse Palmoplantar Keratoderma
